Pathway: lung small cell carcinoma pathway
Species: Rattus norvegicus
Database: Rat Genome Database Pathway Ontology annotations
Description: Small cell lung cancer is an aggressive type of lung cancer. Several pathways appear to be deregulated and they include the intrinsic apoptotic pathway, PI3K-Akt signaling and changes in oncogene transcription factors such as Myc and p53.
Identifier: PW:0000704
Synonyms: oat cell carcinoma of lung pathway; SCLC pathway; small cell carcinoma of lung pathway; small cell lung cancer pathway; small cell lung carcinoma pathway; small cell neuroendocrine carcinoma of lung pathway
Parent terms: is a lung cancer pathway
Evidence codes: IEA electronic annotation

Genes annotated directly: IEA from KEGG (75):
Akt1, Akt2, Akt3, Apaf1, Bcl2, Bcl2l1, Birc2, Birc3, Casp9, Ccnd1, Ccne1, Ccne2, Cdk2, Cdk4, Cdk6, Cdkn1b, Cdkn2b, Chuk, Cks1b, Cks2, Col4a1, Col4a2, Col4a5, Cycs, Cyct,
E2f1, E2f3, Fhit, Fn1, Ikbkb, Ikbkg, Itga2, Itga2b, Itga6, Itgb1, Lama1, Lama2, Lama5, Lamb2, Lamb3, Lamc1, Lamc2, Lamc3, Max, Myc, Nfkb1, Nfkbia, Nos2, Pias1, Pias2,
Pias3, Pias4, Pik3ca, Pik3cb, Pik3cd, Pik3r1, Pik3r2, Pik3r3, Pik3r5, Pten, Ptgs2, Ptk2, Rarb, Rb1, Rela, Rxra, Rxrb, Rxrg, Skp2, Tp53, Traf2, Traf3, Traf4, Traf6, Xiap
